PMC4629002 F4
Homo sapiens, Enrichr library PFOCR Pathways 2023

Study: PMC4629002
Set type: genes read from a pathway figure of a published paper
Resource: https://pfocr.wikipathways.org/

Genes (82):
AACS, ACOX1, AHR, AIP, ALAS2, ANGPTL4, APOE, AQP8, ASL, ASNS, BTG2, CBS, CEND1, CRELD2, CSRP3, CUX2, CXCR2, CYP2A13, CYP2A4, CYP2A5, CYP2A6, CYP2C18, CYP2C55, CYP2D6, CYP7B1,
DDX3Y, EHHADH, ELOVL6, FBXO2, FKBP5, FMO3, FMO5, FOS, G6PC1, GCK, GNAT1, GSTP-PS, GSTP1, GSTP2, H6PD, HAMP, HBA-A1, HBA-A2, HBA2, HLA-B, HSD3B7, HSF2, HSP90AB1, HSPA8, IGFBP2,
IKBKB, ITCH, LEP, LIPE, LPL, MED13, MEDAG, NAT8, NSDHL, NT5E, PARP2, PER2, PPARA, PPARG, RBP1, RGS16, RORC, RXRG, SELENBP1, SELENBP2, SERPINA12, SOD1, SPON2, STAT5A, STAT5B,
STIP1, TFRC, THRSP, TKT, TP53, USP2, VAMP7
